Imidazolidin-2-ylidene-o-tolyl-amine
Homo sapiens, Probes & Drugs

Targets (6):
- ADRA1A (adrenoceptor alpha 1A): biochemical pActivity 5.6
- ADRA1B (adrenoceptor alpha 1B): biochemical pActivity 5.6
- ADRA1D (adrenoceptor alpha 1D): biochemical pActivity 5.6
- ADRA2A (adrenoceptor alpha 2A): biochemical pActivity 8.11
- ADRA2B (adrenoceptor alpha 2B): biochemical pActivity 8.11
- ADRA2C (adrenoceptor alpha 2C): biochemical pActivity 8.11
